# protein targeting to membrane

Organism: Arabidopsis thaliana
Source: Gene Ontology annotations
Aspect: biological process
Evidence codes: IBA biological aspect of ancestor; IDA direct assay; IEA electronic annotation; IMP mutant phenotype; ISS sequence or structural similarity

The process of directing proteins towards a membrane, usually using signals contained within the protein.

Genes annotated directly (6):
- AT3G04970 (DHHC-type zinc finger family protein): involved in, IBA; IEA
- BAG4 (BCL-2-associated athanogene 4): acts upstream of or within, IMP PMID:31451552
- SYP121 (syntaxin of plants 121): acts upstream of or within, IDA PMID:17662029
- SYP122 (syntaxin of plants 122): acts upstream of or within, IDA PMID:17662029
- SYP71 (syntaxin of plants 71): acts upstream of or within, IDA PMID:17662029
- SYTA (synaptotagmin A): acts upstream of or within, ISS PMID:11543631

Genes annotated directly: involved in, IBA (31):
AT4G10480, AT2G36680, RGTB1, AT1G69420, NACA5, AT2G33640, NACA2, AT4G22750, AT3G22180, VPS37-1, RGTB2, AT5G04270, AT4G01730, AT3G48760, AT5G41060, AT3G51390, AT3G60800, NACA3, AT4G00840, AT5G50020, AT3G56930, AT4G24630, AT2G40990, AT3G56920, AT3G09320,
AT3G18620, AT4G15080, AT3G12390, AT3G26935, REP, AT5G05070

Further genes annotated to more specific terms (29):
AT3G60540, SCY2, AT4G24920, AT1G48900, AT3G20920, AT2G34250, XYLT, AT5G50460, TPR8, ATERDJ2A, SEC61 BETA, AT5G66970, SCY1, AT5G49500, CPSRP54, ATERDJ2B, AT3G48570, AT1G48160, AT1G67680, AT5G61970, AT2G43640, AT4G30600, AT3G49100, CPFTSY, AT5G60460,
AT1G78720, ATHSRP54A, AT1G67650, AT1G15405

Identifier: GO:0006612
Synonyms: protein membrane targeting; protein-membrane targeting
Parent terms: is a protein targeting; is a establishment of protein localization to membrane
Child terms with annotated genes: cotranslational protein targeting to membrane (23); post-translational protein targeting to endoplasmic reticulum membrane (13)
